Organism: Homo sapiens
Source: ChEA3 tissue library, osteoblast
Content: genes co-expressed with the factor in samples of this tissue

Co-expressed genes (299):
MAGED4B PYCR1 POLR3D KCTD15 ACTG2 CNN1 MTHFD2 GLI1 FBLIM1 TDG MAGED4 FHL3 BCL11A WNK3 GLIPR2 FZD9 INPP5F TES CHAC1 CCNJL NREP SOX11 ZBED4 TRIM24 RP11-722G7.1
LINC02693 GLRA4 INHBE TGFB1I1 TIMM44 CHSY3 RIOX2 LIMD2 LSM11 GNAO1 EPHB4 ST6GAL2 SFMBT2 COL5A2 NT5DC2 AMIGO2 TAGLN GLIS1 TEAD2 RP11-550F7.1 HACD2 CEBPG GPT2 MYH10 ACTN1
PJA1 LZTS1 MARCKSL1 BGN TEAD3 NUS1P2 B3GNT5 MEX3A MAP10 FNBP1L KCNG1 OSBPL6 CEP41 VASP SMIM13 ACHE NIPA2 ADAM19 CBL PSPH MAGED2 GCSAM MYL9 ABCD2 C5orf24
ST6GALNAC3 C19orf73 AKAP5 TARS1 FILIP1L PCK2 HSPA8P4 TM6SF1 LIMS1 ME1 ARHGEF2 CDC42EP1 AKIRIN1 LAPTM4B SERPINH1 YARS1 IGF2BP3 TLL1 FAM89A CABLES1 POSTN PCDH1 ACTR3 DYNC1LI1 ADM2
EPHB2 CLSTN2 TRAM1L1 FBXL22 TGFB2 SEPTIN5 RNF152 ARHGAP42 MORF4L2 NACAD DNM3 LYSMD1 SYT16 XBP1 CHORDC2P MCAM TMEM108 GNA12 CACNA1H FBLL1 AC087650.1 B3GALT6 GALNT8 CDH2 SLMAP
TPM1 SLC1A4 BCAR3 CSPG4 CDC42SE2 LRRC40 IGF2BP1 ZNF22 PLEKHG4B ALOX5AP HEATR3 MTMR2 ZNF561 CHST10 TET3 IQGAP2 DNAJB6 SNAI2 HNRNPCP1 ISG20L2 MINAR1 MB21D2 RP3-497J21.1 TRIM67 ZFP69B
DDX21 SLC25A15 PYGB SNAP23 ADAM23 SHTN1 E2F3 DUSP8 ULBP1 AC006987.4 JADE3 ZCCHC18 RP11-190G13.4 FSAF1 COL4A2 NKIRAS2 HARBI1 ZNF146 FBXO45 FERMT2 NEXN CSPG4P13 NARS2 PAQR3 PUS3
ASXL3 MKRN2 YRDC POGLUT2 FAM220A KMT5A PXDN PDCD11 PLEKHO1 HRH2 DNAJB11 MMRN1 CCNJ BCL9 PURG RNF41 PAWR ST3GAL2 SMC6 C17orf107 AVEN RAB33A ASNS CTD-2544L4.1 NPY1R
NFYA SLC38A1 MUS81 MTCO1P55 ARF4 CCDC88C ARL4D RP11-149F8.3 TEX15 COL5A1 PUM3 PPP1R15B NDST3 MEX3B DAPK3 SUPT20H TPM4 GNB1 PGBD4P8 PABPC4L ARSJ MSC COL4A1 RBP1 GPR63
HSPA13 STK26 CSNK2A1 F2RL2 FOXN3 NXN TRMT10A YME1L1 HES1 NACC2 RP11-359E7.3 ABCE1 SPINK5 PCDHA8 FOXC2 ARPC2 YIF1A BEND3 CTH CDIN1 MRTFA SPARC BICD2 AC012512.1 ADAM22
PGM2L1 TMEM200C ASIC1 ZBTB18 STRAP TNN MARS1 CTD-2138O14.1 SPOP TFAP2B RPL17-C18orf32 STARD4 SACS SOWAHB RNGTT SHISA2 BAZ1A WDR1 ZSCAN9 CCDC112 SRPRB BOK ATP7B MARS2 SFRP2
STK40 SERP1 DUS4L ZNF821 DUSP16 PCDHAC1 MCU MLLT11 TRAC ACTR2 STK10 RP11-288C17.1 DES EIF4EBP1 CAP1 EIF3J ZNF670 LL0XNC01-240C2.1 RPS12P28 BMS1P9 TUBB2B TSEN15 FOXO3B ZNF24

Transcription factor: ZNF711 (ZFX family zinc finger ZNF711)
